mucopolysaccharidosis IX
Xenopus tropicalis, Alliance of Genome Resources disease annotations

A mucopolysaccharidosis characterized by a deficiency in hyaluronidase.

Identifier: DOID:0050809
Synonyms: DEFICIENCY OF HYALURONOGLUCOSAMINIDASE; hyaluronidase deficiency; MPS9; MPS IX; mucopolysaccharidosis type IX
Parent terms: is a mucopolysaccharidosis
Evidence codes: IEA electronic annotation

Associated genes (1):
- hyal1 (hyaluronidase 1): implicated via orthology, IEA based on HYAL1 (Hsa), Hyal1 (Mmu)
